# C10orf76

Organism: Homo sapiens
Source: miEAA, NPInter mature

microRNAs (19):
hsa-miR-1250-5p, hsa-miR-1321, hsa-miR-1323, hsa-miR-145-3p, hsa-miR-146a-3p, hsa-miR-186-3p, hsa-miR-1915-3p, hsa-miR-19a-3p, hsa-miR-3120-3p, hsa-miR-4270, hsa-miR-4309, hsa-miR-4311, hsa-miR-432-3p, hsa-miR-4325, hsa-miR-548o-3p, hsa-miR-548q, hsa-miR-663b, hsa-miR-665, hsa-miR-93-3p
